mmu-miR-590-3p
Mus musculus, Enrichr library miRTarBase 2017

Set type: experimentally supported targets of a microRNA
Resource: http://mirtarbase.mbc.nctu.edu.tw/

Genes (57):
Ank, Tat, Atxn3, B3galt5, B3gat1, Cers3, Cntn1, Cpox, Csgalnact2, Cwc25, Cxcr2, Dcaf1, Ddx4, Dlgap4, Efna5, Enpp4, Ep300, Ergic2, Fam228a, Fsd1l, Gemin8, Gpr82, H1f3, Hexim1, Igf2bp3,
Impg2, Kcnc1, Maf, Mideas, Msi2, Neu1, Nfib, Nup133, Nyap2, Parp3, Pax9, Pde8b, Pi15, Pigyl, Pip4k2a, Rnf150, Rragb, Sash1, Scaf11, Snx27, Stk3, Tcf23, Thoc2, Tirap, Tmem278,
Trappc13, Ttn, Veph1, Vldlr, Xrn2, Ywhaz, Znrf1
